Set: choroidal sclerosis
Species: Homo sapiens
Database: Harmonizome dataset DISEASES Text-mining Gene-Disease Association Evidence Scores
Description: OMIM mapping confirmed by DO. [SN]. (Human Disease Ontology, DOID_980)
Set type: disease
Association: gene-disease associations from automated text-mining of biomedical literature
Measurement: association by text-mining

Genes (20):
PRPH2, GUCA1A, GUCY2D, PITPNA, CYP4V2, UNC119, RIMS1, TIMP3, ABCA4, RING1, AIPL1, EFEMP1, ERG, ARRB2, RCVRN, PLIN2, PAFAH1B1, NPR1, GUCY2C, PROM1
